Gene list: NFIA
Species: Homo sapiens
Database: Harmonizome dataset Pathway Commons Protein-Protein Interactions
Description: nuclear factor I/A. This gene encodes a member of the NF1 (nuclear factor 1) family of transcription factors. Multiple transcript variants encoding different isoforms have been found for this gene. [provided by RefSeq, Sep 2011] (NCBI Entrez Gene Database, 4774)
Link: http://www.ncbi.nlm.nih.gov/gene/4774
Set type: interacting protein
Association: protein-protein associations from low-throughput or high-throughput protein-protein interaction data
Measurement: association by data aggregation

Genes (126):
ACIN1, ADNP, APEX1, ARID1A, ARID2, BRCA1, BRD7, BTAF1, CABIN1, CHRAC1, CKAP5, CLOCK, CRCP, CREBBP, CTBP1, CTCF, DDX21, DDX39B, DHX9, DNTTIP1, EHMT1, EHMT2, ELAVL1, ESRRA, FTSJ3,
GTF2I, HDAC1, HDAC2, HMGB1, HMGB2, HMGB3, HNRNPU, HP1BP3, HPF1, INO80E, LUC7L3, MBD2, MDC1, MDM2, MIDEAS, MTA3, MTCL3, NAV3, NFATC2, NFIC, NGEF, NOP2, NOP56, NR2F1, NR2F2,
NR2F6, PARP2, PCDHA2, PCNA, PKNOX1, POLE2, POLR1C, POLR1D, POLR2E, POLR2F, POLR2H, POLR2K, POLR2L, POLR3A, POLR3B, POLR3C, POLR3D, POLR3E, POLR3F, POLR3G, POLR3GL, POLR3H, POLR3K, PPP6R3, PRDM16,
RAD50, RAN, RBM25, RPL37A, RPS11, RPS13, RPS24, RPS6, RRP7A, RRS1, S100A8, SAP130, SAP18, SIN3B, SMARCB1, SMARCC2, SMARCE1, SON, SP1, SP3, SRSF10, SRSF3, SRSF7, SURF4, TERF2,
TERF2IP, TFAP4, TFCP2, TFCP2L1, THYN1, TOPBP1, TPBG, TRA2A, TRA2B, TRIM55, TTF2, UBP1, UHRF2, USF2, UTP14A, VRK1, VTN, WIZ, YEATS2, ZBTB7A, ZBTB7B, ZHX3, ZNF326, ZNF335, ZNF462,
ZZZ3
